FAM53C (Homo sapiens): relations recorded in curated interaction databases

FAM53C interacts with AFDN (IntAct/BioGRID) [PMID 27173435]; AGAP1 (IntAct/BioGRID) [PMID 27173435]; ANKRD34A (IntAct/BioGRID) [PMID 27173435]; CBY1 (IntAct/BioGRID) [PMID 27173435]; CDC25B (IntAct/BioGRID) [PMID 27173435]; CDK16 (IntAct/BioGRID) [PMID 27173435]; CUL3 (BioGRID) [PMID 35563538]; DCAF7 (IntAct/BioGRID) [PMID 27705803, 28514442, 33961781]; DCLK1 (IntAct/BioGRID) [PMID 27173435]; DENND1A (IntAct/BioGRID) [PMID 27173435]; DENND4C (IntAct/BioGRID) [PMID 27173435]; DEPDC1B (IntAct/BioGRID) [PMID 27173435]; DYRK1A (IntAct/BioGRID) [PMID 23602568, 26186194, 28514442, 30773093, 30979931, 31024071 and 2 more]; DYRK1B (IntAct/BioGRID) [PMID 23602568, 26186194, 28514442, 32707033, 33961781]; EGLN3 (IntAct/BioGRID) [PMID 26972000]; EIF4E2 (IntAct/BioGRID) [PMID 27173435]; FAM110A (IntAct/BioGRID) [PMID 27173435]; FAM110B (IntAct/BioGRID) [PMID 27173435]; FHIP1B (IntAct) [PMID 34882091]; FHIP2A (IntAct) [PMID 34882091]; FNTB (IntAct/BioGRID) [PMID 26186194, 28514442, 33961781]; GAB2 (IntAct/BioGRID) [PMID 27173435]; GIGYF1 (IntAct/BioGRID) [PMID 27173435]; HDAC4 (IntAct/BioGRID) [PMID 27173435]; HNF4A (BIND) [PMID 14988562].
FAM53C interacts with KCTD3 (IntAct/BioGRID) [PMID 27173435]; KIF13B (IntAct/BioGRID) [PMID 27173435]; KIF1C (IntAct/BioGRID) [PMID 27173435]; KSR1 (IntAct/BioGRID) [PMID 27173435]; LIMA1 (IntAct/BioGRID) [PMID 27173435]; LRFN1 (IntAct/BioGRID) [PMID 27173435]; MAGI1 (IntAct/BioGRID) [PMID 27173435]; MAP3K21 (IntAct/BioGRID) [PMID 27173435]; MAPKAP1 (IntAct/BioGRID) [PMID 27173435]; MAST3 (IntAct/BioGRID) [PMID 27173435]; MELK (IntAct/BioGRID) [PMID 27173435]; MEOX2 (BioGRID) [PMID 32296183]; NADK (IntAct/BioGRID) [PMID 27173435]; NCK2 (IntAct/BioGRID) [PMID 25416956, 32296183]; NF1 (IntAct/BioGRID) [PMID 27173435]; PHLDB2 (IntAct/BioGRID) [PMID 27173435]; PLEKHA7 (IntAct/BioGRID) [PMID 27173435]; PLK1 (IntAct/BioGRID) [PMID 26186194, 28514442, 32707033, 33961781, 35271311]; PPM1H (IntAct/BioGRID) [PMID 27173435]; RAB3IP (IntAct/BioGRID) [PMID 27173435]; RASAL2 (IntAct/BioGRID) [PMID 27173435]; RTKN (IntAct/BioGRID) [PMID 27173435]; SFN (IntAct/BioGRID) [PMID 25416956]; SH3BP4 (IntAct/BioGRID) [PMID 27173435]; SH3PXD2A (IntAct/BioGRID) [PMID 27173435].
FAM53C interacts with SIPA1L1 (IntAct/BioGRID) [PMID 27173435]; SORBS3 (IntAct/BioGRID) [PMID 32296183]; SRGAP2 (IntAct/BioGRID) [PMID 27173435]; SRSF12 (IntAct/BioGRID) [PMID 27173435]; SYDE1 (IntAct/BioGRID) [PMID 27173435]; TAF1 (BIND) [PMID 12808131]; TBC1D25 (IntAct/BioGRID) [PMID 27173435]; TESK2 (IntAct/BioGRID) [PMID 27173435]; TIAM1 (IntAct/BioGRID) [PMID 27173435]; TRAF3 (IntAct/BioGRID) [PMID 26186194, 34591642]; TRIM33 (BioGRID) [PMID 31753913]; USP21 (IntAct/BioGRID) [PMID 27173435]; WNK1 (IntAct) [PMID 20936779]; XPO1 (BioGRID) [PMID 26673895]; YWHAB (IntAct/BioGRID) [PMID 28514442, 33961781, 35271311, 36931259]; YWHAE (IntAct/BioGRID) [PMID 17979178, 25416956, 35271311, 36931259]; YWHAG (IntAct/BioGRID) [PMID 20936779, 25416956, 28514442, 33961781, 35271311, 36931259]; YWHAH (IntAct/BioGRID) [PMID 17979178, 28514442, 33961781, 35271311, 36931259]; YWHAQ (IntAct/BioGRID) [PMID 28514442, 33961781, 35271311, 36931259]; YWHAZ (IntAct/BioGRID) [PMID 20936779, 28514442, 33961781, 35271311, 36931259]; ZBTB21 (IntAct/BioGRID) [PMID 27173435]; ZNF638 (IntAct/BioGRID) [PMID 27173435].